Organism: Caenorhabditis elegans
Source: Alliance of Genome Resources disease annotations
Evidence codes: IEA electronic annotation

Associated genes (2):
- chaf-2 (CAF1B/HIR1 beta-propeller domain-containing protein): marker via orthology, IEA based on CHAF1B (Hsa)
- nex-2 (Annexin): marker via orthology, IEA based on ANXA7 (Hsa)

Further genes annotated to more specific terms (26):
- cah-3 (Putative carbonic anhydrase 3)
- cah-5 (Putative carbonic anhydrase 5)
- cah-6 (Carbonic anhydrase)
- clec-86 (C-type lectin domain-containing protein)
- cyp-29A4 (Cytochrome P450)
- dve-1 (Homeobox protein dve-1)
- gon-4 (GON-4-like protein)
- hrpf-2 (RRM domain-containing protein)
- K03B8.6 (uncharacterized protein)
- mec-6 (Mechanosensory abnormality protein 6)
- nhr-23 (Nuclear hormone receptor family member nhr-23)
- poml-2 (Arylesterase)
- poml-3 (SMP-30/Gluconolactonase/LRE-like region domain-containing protein)
- poml-4 (Arylesterase)
- ptpn-22 (Protein-tyrosine-phosphatase)
- sta-1 (Signal transducer and activator of transcription 1)
- T22C1.6 (Transport and Golgi organization protein 1 homolog)
- ubh-1 (Ubiquitin carboxyl-terminal hydrolase)
- ubh-2 (Ubiquitin carboxyl-terminal hydrolase)
- ubh-3 (Ubiquitin carboxyl-terminal hydrolase)
- ver-1 (Protein ver-1)
- ver-3 (Tyrosine-protein kinase receptor ver-3)
- ver-4 (Tyrosine-protein kinase receptor ver-4)
- Y38H6C.8 (C-type lectin domain-containing protein)
- zmp-5 (Peptidase metallopeptidase domain-containing protein)
- zmp-6 (Peptidase metallopeptidase domain-containing protein)

Disease: salivary gland disease
A mouth disease located in the salivary gland.
Identifier: DOID:10854
Synonyms: non-neoplastic salivary gland disease; salivary gland diseases
Parent terms: is a mouth disease
Child terms with annotated genes: Salivary Gland Neoplasms (7); Xerostomia (19)
